Dystonia MP:0005323
Mus musculus, Enrichr library MGI Mammalian Phenotype Level 4 2024

Set type: genes associated with a phenotype
Resource: http://www.informatics.jax.org/

Genes (20):
- Atcay (ATCAY kinesin light chain interacting caytaxin)
- Atp1a3 (ATPase, Na+/K+ transporting, alpha 3 polypeptide)
- Cacna1a (calcium channel, voltage-dependent, P/Q type, alpha 1A subunit)
- Dst (dystonin)
- Ercc1 (excision repair cross-complementing rodent repair deficiency, complementation group 1)
- Hipk2 (homeodomain interacting protein kinase 2)
- Htra2 (HtrA serine peptidase 2)
- Inpp4a (inositol polyphosphate-4-phosphatase, type I)
- Lamb1 (laminin B1)
- Pcdh15 (protocadherin 15)
- Pex7 (peroxisomal biogenesis factor 7)
- Ppargc1a (peroxisome proliferative activated receptor, gamma, coactivator 1 alpha)
- Prrt2 (proline-rich transmembrane protein 2)
- Pts (6-pyruvoyl-tetrahydropterin synthase)
- Scn8a (sodium channel, voltage-gated, type VIII, alpha)
- Sox2 (SRY (sex determining region Y)-box 2)
- Tor1a (torsin family 1, member A (torsin A))
- Ttpa (tocopherol (alpha) transfer protein)
- Tubb4a (tubulin, beta 4A class IVA)
- Twist2 (twist basic helix-loop-helix transcription factor 2)
